LGALS8 (Homo sapiens): relations recorded in curated interaction databases

LGALS8 interacts with ABCC1 (IntAct/BioGRID) [PMID 28514442]; ABCC4 (IntAct/BioGRID) [PMID 26186194, 28514442, 33961781]; ACP2 (IntAct/BioGRID) [PMID 26186194, 28514442, 33961781]; ADCY6 (IntAct/BioGRID) [PMID 26186194, 28514442, 33961781]; ADCY9 (IntAct/BioGRID) [PMID 26186194, 28514442, 33961781]; AHCY (IntAct) [PMID 28877994]; ALCAM (IntAct/BioGRID) [PMID 26186194, 28514442, 33961781]; ANO6 (IntAct/BioGRID) [PMID 26186194, 28514442, 33961781]; ANXA1 (BioGRID) [PMID 34225486]; ANXA2 (BioGRID) [PMID 34225486]; ANXA5 (BioGRID) [PMID 34225486]; APEH (IntAct/BioGRID) [PMID 25416956, 31515488]; ARHGDIA (BioGRID) [PMID 34225486]; ATF2 (BIND) [PMID 15546613]; ATG9A (IntAct/BioGRID) [PMID 26186194, 28514442, 33961781]; ATP13A3 (IntAct/BioGRID) [PMID 26186194, 28514442, 33961781]; ATP2B2 (IntAct/BioGRID) [PMID 26186194, 28514442, 33961781]; ATP2B3 (IntAct/BioGRID) [PMID 26186194, 28514442, 33961781]; ATP2B4 (IntAct/BioGRID) [PMID 26186194, 28514442, 33961781]; ATP6V0A1 (IntAct/BioGRID) [PMID 26186194, 28514442]; ATP6V0A2 (IntAct/BioGRID) [PMID 26186194, 28514442, 33961781]; BARD1 (BioGRID) [PMID 22990118]; BMI1 (IntAct) [PMID 34316702]; BRAF (BioGRID) [PMID 26186194, 28514442, 33961781]; BTF3 (BioGRID) [PMID 33644029].
LGALS8 interacts with C1orf159 (IntAct/BioGRID) [PMID 26186194, 28514442, 33961781]; C4A (IntAct/BioGRID) [PMID 26186194, 28514442, 33961781]; CALCOCO2 (IntAct/BioGRID/HPRD) [PMID 16189514, 23386746, 23511477, 25416956, 25771791, 26186194 and 8 more]; CALR (IntAct) [PMID 32814053]; CANX (BioGRID) [PMID 34225486]; CD276 (IntAct/BioGRID) [PMID 26186194, 28514442, 33961781]; CD44 (BioGRID) [PMID 33961781]; CD47 (IntAct/BioGRID) [PMID 26186194, 28514442, 33961781]; CD58 (IntAct/BioGRID) [PMID 26186194, 28514442, 33961781]; CD63 (IntAct/BioGRID) [PMID 26186194, 28514442, 33961781]; CD68 (BioGRID) [PMID 34225486]; CDC42 (BioGRID) [PMID 34225486]; CLCN3 (IntAct/BioGRID) [PMID 26186194, 28514442, 33961781]; CLCN5 (IntAct/BioGRID) [PMID 26186194, 28514442, 33961781]; CLCN7 (IntAct/BioGRID) [PMID 26186194, 28514442, 33961781]; COLEC12 (IntAct/BioGRID) [PMID 26186194, 28514442, 33961781]; CSPG4 (IntAct/BioGRID) [PMID 26186194, 28514442, 33961781]; CTSZ (BioGRID) [PMID 34225486]; CTTN (IntAct) [PMID 28877994]; CUL1 (IntAct/BioGRID) [PMID 21145461]; DAG1 (IntAct/BioGRID) [PMID 26186194, 28514442, 33961781]; DLST (IntAct) [PMID 32814053]; DNAJC13 (BioGRID) [PMID 33961781]; E2F1 (BIND) [PMID 11799066, 11799067, 15706352, 15731768]; E2F2 (BIND) [PMID 15706352].
LGALS8 interacts with E2F3 (BIND) [PMID 15706352]; E2F4 (BIND) [PMID 11799066, 11799067, 15525513, 15706352, 15782160, 15861133]; ECE1 (IntAct/BioGRID) [PMID 28514442, 33961781]; EGFR (BioGRID) [PMID 23956138]; EGR2 (BIND) [PMID 11909874]; EGR3 (BIND) [PMID 11909874]; EMB (IntAct/BioGRID) [PMID 26186194, 28514442, 33961781]; ENPP4 (IntAct/BioGRID) [PMID 26186194, 28514442, 33961781]; ERBB2 (IntAct/BioGRID) [PMID 31980649]; ESR1 (IntAct/BioGRID) [PMID 31527615]; ESR2 (BioGRID) [PMID 29509190]; EZH2 (BioGRID) [PMID 36517590]; FGFR1 (BioGRID) [PMID 26186194]; FHIP1B (IntAct) [PMID 34882091]; FLT4 (IntAct/BioGRID) [PMID 26186194, 28514442, 33961781]; FN1 (IntAct/BioGRID) [PMID 26186194, 28514442, 33961781]; FOXM1 (BIND) [PMID 15654331]; GDI1 (BioGRID) [PMID 34225486]; GLMP (IntAct/BioGRID) [PMID 26186194, 28514442]; GTF2IRD1 (BioGRID) [PMID 33961781]; HDAC6 (BioGRID) [PMID 35676659]; HEG1 (IntAct/BioGRID) [PMID 26186194, 28514442, 33961781]; HMGB1 (BioGRID) [PMID 34225486]; HMGB2 (BioGRID) [PMID 34225486]; HSP90AA1 (BioGRID) [PMID 34225486].
LGALS8 interacts with HSP90B1 (BioGRID) [PMID 34225486]; ICAM5 (BioGRID) [PMID 33961781]; ITGA1 (IntAct/BioGRID) [PMID 26186194, 28514442, 33961781]; ITGA2 (IntAct/BioGRID) [PMID 26186194, 28514442, 33961781]; ITGA3 (IntAct/BioGRID/HPRD) [PMID 10852818, 26186194, 28514442, 33961781]; ITGA4 (IntAct/BioGRID/HPRD) [PMID 10852818, 26186194, 28514442, 33961781]; ITGA5 (IntAct/BioGRID) [PMID 26186194, 28514442, 33961781]; ITGA6 (IntAct/BioGRID) [PMID 26186194, 28514442, 33961781]; ITGA7 (IntAct/BioGRID) [PMID 26186194, 28514442, 33961781]; ITGB1 (IntAct/BioGRID/HPRD) [PMID 10852818, 26186194, 28514442, 33961781]; JARID2 (BIND) [PMID 15542826]; JUN (BIND) [PMID 15546613]; KDM5A (BIND) [PMID 15949438]; KIAA0319L (IntAct/BioGRID) [PMID 26186194, 28514442, 33961781]; KIAA1549 (IntAct/BioGRID) [PMID 26186194, 28514442, 33961781]; LAMA4 (IntAct/BioGRID) [PMID 26186194, 28514442, 33961781]; LAMP1 (BioGRID) [PMID 34225486]; LAMP2 (BioGRID) [PMID 34225486]; LGALS3BP (BioGRID) [PMID 34225486]; LGALS9 (BioGRID) [PMID 33961781]; LINGO1 (BioGRID) [PMID 33961781]; LNPEP (IntAct/BioGRID) [PMID 26186194, 28514442, 33961781]; LRRC4B (IntAct/BioGRID) [PMID 28514442, 33961781]; LRRC8A (IntAct/BioGRID) [PMID 26186194, 28514442, 33961781]; LRRC8C (IntAct/BioGRID) [PMID 26186194, 28514442, 33961781].
LGALS8 interacts with LRRC8E (IntAct/BioGRID) [PMID 26186194, 28514442, 33961781]; LRRK2 (IntAct/BioGRID) [PMID 24510904, 29513927]; LYZ (BioGRID) [PMID 34225486]; MBD1 (BIND) [PMID 14633992]; MCAM (IntAct/BioGRID) [PMID 26186194, 28514442]; MECP2 (BIND) [PMID 14633992]; MED6 (BIND) [PMID 15808511]; MEFV (BioGRID) [PMID 27693506]; MFAP3 (IntAct/BioGRID) [PMID 26186194, 28514442, 33961781]; MID2 (IntAct/BioGRID) [PMID 25416956, 32296183]; MRC2 (IntAct/BioGRID) [PMID 26186194, 28514442, 33961781]; MTPAP (BioGRID) [PMID 33961781]; NACC1 (IntAct/BioGRID) [PMID 32296183]; NAPA (IntAct) [PMID 28877994]; NAPG (IntAct) [PMID 28877994]; NCR3LG1 (BioGRID) [PMID 26186194]; NDP (BioGRID) [PMID 22246324]; NECTIN1 (IntAct/BioGRID) [PMID 26186194, 28514442, 33961781]; NECTIN3 (BioGRID) [PMID 26186194, 33961781]; NEK7 (IntAct) [PMID 32814053]; NFE2L2 (IntAct) [PMID 34591642]; NPC1 (BioGRID) [PMID 26186194, 33961781]; NPTN (BioGRID) [PMID 33961781]; NR1D2 (IntAct/BioGRID) [PMID 32296183]; NUPR1 (BioGRID) [PMID 32780723].
LGALS8 interacts with OSTM1 (IntAct/BioGRID) [PMID 26186194, 28514442, 33961781]; P4HB (BioGRID) [PMID 34225486]; PAN2 (BioGRID) [PMID 23398456]; PARP1 (BIND) [PMID 15808511]; PDIA2 (BioGRID) [PMID 34225486]; PDIA4 (BioGRID) [PMID 34225486]; PDIA6 (BioGRID) [PMID 34225486]; PHGDH (IntAct) [PMID 28877994]; PIK3CA (IntAct) [PMID 34591642]; PLEKHA7 (IntAct) [PMID 28877994]; PODXL (IntAct/BioGRID) [PMID 26186194, 28514442, 33961781]; POLR2A (BIND) [PMID 15899964]; PRDX1 (BioGRID) [PMID 34225486]; PRDX2 (BioGRID) [PMID 34225486]; PROCR (BioGRID) [PMID 26186194]; PTGFRN (IntAct/BioGRID) [PMID 26186194, 28514442, 33961781]; PTPRA (IntAct/BioGRID) [PMID 26186194, 28514442, 33961781]; PTPRG (IntAct/BioGRID) [PMID 26186194, 28514442, 33961781]; PTPRJ (IntAct/BioGRID) [PMID 26186194, 28514442, 33961781]; PTPRK (IntAct/BioGRID) [PMID 26186194, 28514442, 33961781]; RAB14 (BioGRID) [PMID 34225486]; RAB7A (BioGRID) [PMID 34225486]; RAF1 (BioGRID) [PMID 36244648]; RB1 (BIND) [PMID 15949438]; RBL2 (BIND) [PMID 15525513, 15861133].
LGALS8 interacts with RHOBTB1 (BIND) [PMID 15949438]; RHOC (BioGRID) [PMID 34225486]; RNF13 (IntAct/BioGRID) [PMID 26186194, 28514442, 33961781]; RPN1 (IntAct) [PMID 28877994]; RPRD1B (IntAct) [PMID 28877994]; RPSA (IntAct) [PMID 28877994]; RRAGB (IntAct/BioGRID) [PMID 26186194, 28514442, 33961781]; RRAGC (IntAct/BioGRID) [PMID 26186194, 28514442, 33961781]; RRBP1 (IntAct) [PMID 28877994]; RSPRY1 (IntAct) [PMID 28877994]; SAFB (IntAct) [PMID 28877994]; SCARB2 (BioGRID) [PMID 26186194]; SDC4 (IntAct) [PMID 28877994]; SDCBP (IntAct/BioGRID) [PMID 26186194, 28514442, 33961781, 34225486]; SDK1 (IntAct/BioGRID) [PMID 26186194, 28514442, 33961781]; SEC13 (IntAct) [PMID 28877994]; SEC23A (IntAct) [PMID 28877994]; SEC23B (IntAct) [PMID 28877994]; SEC24C (IntAct) [PMID 28877994]; SEH1L (IntAct) [PMID 28877994]; SEMA7A (IntAct) [PMID 28877994]; SEPHS1 (IntAct) [PMID 28877994]; SEPTIN2 (IntAct) [PMID 28877994]; SEPTIN7 (IntAct) [PMID 28877994]; SERPINH1 (IntAct) [PMID 28877994].
LGALS8 interacts with SET (IntAct) [PMID 28877994]; SETD1A (IntAct) [PMID 28877994]; SEZ6L2 (IntAct/BioGRID) [PMID 26186194, 28514442, 33961781]; SF1 (IntAct) [PMID 28877994]; SFPQ (IntAct) [PMID 28877994]; SGF29 (IntAct) [PMID 28877994]; SGTA (IntAct) [PMID 28877994]; SH3GL1 (IntAct) [PMID 28877994]; SH3KBP1 (IntAct) [PMID 28877994]; SHKBP1 (IntAct) [PMID 28877994]; SIGIRR (BioGRID) [PMID 33961781]; SIPA1L3 (IntAct) [PMID 28877994]; SLBP (IntAct) [PMID 28877994]; SLC12A2 (IntAct/BioGRID) [PMID 26186194, 28514442, 33961781]; SLC12A4 (IntAct/BioGRID) [PMID 26186194, 28514442, 33961781]; SLC12A6 (IntAct/BioGRID) [PMID 26186194, 28514442, 33961781]; SLC12A7 (IntAct/BioGRID) [PMID 26186194, 28514442, 33961781]; SLC12A9 (IntAct/BioGRID) [PMID 26186194, 28514442, 33961781]; SLC15A4 (IntAct) [PMID 32433612]; SLC17A5 (IntAct/BioGRID) [PMID 26186194, 28514442, 33961781]; SLC1A1 (IntAct/BioGRID) [PMID 26186194, 28514442, 33961781]; SLC22A23 (IntAct/BioGRID) [PMID 26186194, 28514442, 33961781]; SLC26A2 (IntAct/BioGRID) [PMID 26186194, 28514442, 33961781]; SLC30A1 (IntAct/BioGRID) [PMID 26186194, 28514442, 33961781]; SLC31A1 (IntAct/BioGRID) [PMID 26186194, 28514442, 33961781].
LGALS8 interacts with SLC35A5 (IntAct/BioGRID) [PMID 26186194, 28514442, 33961781]; SLC36A1 (IntAct/BioGRID) [PMID 26186194, 28514442, 33961781]; SLC38A9 (IntAct/BioGRID) [PMID 26186194, 28514442, 33961781]; SLC4A2 (IntAct/BioGRID) [PMID 26186194, 28514442, 33961781]; SLC4A7 (IntAct/BioGRID) [PMID 26186194, 28514442, 33961781]; SLC9A6 (IntAct/BioGRID) [PMID 26186194, 28514442, 33961781]; SMARCA4 (BIND) [PMID 15780937]; SMN1 (IntAct) [PMID 28877994]; SMN2 (IntAct) [PMID 28877994]; SMTN (IntAct) [PMID 28877994]; SNRNP70 (IntAct) [PMID 28877994]; SNW1 (IntAct) [PMID 28877994]; SNX9 (IntAct) [PMID 28877994]; SOD1 (BioGRID) [PMID 34225486]; SORBS1 (IntAct) [PMID 28877994]; SORBS2 (IntAct) [PMID 28877994]; SORL1 (IntAct/BioGRID) [PMID 26186194, 28514442, 33961781]; SPINT1 (IntAct) [PMID 28877994]; SPN (BioGRID) [PMID 33961781]; SPPL2A (IntAct/BioGRID) [PMID 26186194, 28514442, 33961781]; SPTAN1 (IntAct) [PMID 28877994]; SPTBN1 (IntAct) [PMID 28877994]; SQSTM1 (IntAct) [PMID 28877994]; SRC (IntAct) [PMID 28877994]; SRRM2 (IntAct) [PMID 28877994].
LGALS8 interacts with SRRT (IntAct) [PMID 28877994]; SSR1 (IntAct) [PMID 28877994]; STOML2 (IntAct) [PMID 28877994]; STON2 (IntAct) [PMID 28877994]; SUSD5 (IntAct/BioGRID) [PMID 26186194, 28514442, 33961781]; SV2A (IntAct/BioGRID) [PMID 26186194, 28514442, 33961781]; TAF1 (BIND) [PMID 15899964, 15988478]; TAX1BP1 (IntAct/BioGRID) [PMID 25416956, 26186194, 27693506, 28514442, 29892012, 32296183 and 2 more]; TBK1 (BioGRID) [PMID 33961781]; TGIF1 (IntAct) [PMID 18511908]; THRA (BIND) [PMID 15808511]; TMEM237 (IntAct/BioGRID) [PMID 26186194, 28514442, 33961781]; TMEM63A (IntAct/BioGRID) [PMID 26186194, 28514442, 33961781]; TMEM63B (IntAct/BioGRID) [PMID 26186194, 28514442, 33961781]; TNFSF8 (BioGRID) [PMID 33961781]; TRIM17 (BioGRID) [PMID 27693506]; TRIM22 (BioGRID) [PMID 27693506]; TRIM23 (IntAct/BioGRID) [PMID 25416956, 27693506, 29892012]; TRIM49 (BioGRID) [PMID 27693506]; TRIM5 (BioGRID) [PMID 27693506]; TRIM6 (BioGRID) [PMID 27693506]; TRPM4 (IntAct/BioGRID) [PMID 26186194, 28514442, 33961781]; TXN (BioGRID) [PMID 34225486]; VANGL1 (BioGRID) [PMID 33961781]; WBP2 (IntAct/BioGRID) [PMID 32296183].
LGALS8 interacts with WFS1 (IntAct) [PMID 32814053]; YWHAE (BioGRID) [PMID 34225486]; YWHAG (BioGRID) [PMID 34225486]; ZBTB33 (BIND) [PMID 15543138].